Organism: Mus musculus
Source: miEAA, miRTarBase mature

microRNAs (4):
mmu-let-7b-5p mmu-miR-30e-5p mmu-miR-181a-5p mmu-miR-26a-5p

microRNA set: Btbd3
